iridophore
Danio rerio, Alliance of Genome Resources curated wild-type expression

A pigment cell derived from the neural crest. The cell contains flat light-reflecting platelets, probably of guanine, in stacks called reflecting platets or iridisomes. The color-generating components produce a silver, gold, or iridescent color.

Identifier: ZFA:0009199
Parent terms: is a anatomical entity; is a pigment cell; part of integument; part of argentum; part of tapetum lucidum
Aspect: zebrafish anatomy

Genes expressed here (14):
- alx4a (ALX homeobox 4a): (Larval:Days 21-29, RNA in situ) PMID:31140974
- defbl1 (defensin, beta-like 1): (Larval:Days 21-29, RNA in situ) PMID:31140974
- s100t (S100 calcium binding protein T): (Hatching:Long-pec, RNA-seq) PMID:41650465
- csf1b (colony stimulating factor 1b (macrophage)): (Juvenile:Days 45-89, RT-PCR) PMID:23737760; (Larval:Days 14-20, RT-PCR) PMID:23737760; 10 more
- pnp4a (purine nucleoside phosphorylase 4a): (Larval:Days 21-29, RT-PCR) PMID:23737760; (Juvenile:Days 30-44, RNA in situ) PMID:23737760; 15 more
- ednrba (endothelin receptor type Ba): (Hatching:Long-pec, RNA in situ) PMID:23862018; (Hatching:Long-pec, RNA in situ) PMID:18369445; 3 more
- sox10 (SRY-box transcription factor 10): (Hatching:Long-pec, RNA in situ) PMID:30286071; (Larval:Protruding-mouth, RNA in situ) PMID:30286071
- ltk (leukocyte receptor tyrosine kinase): (Hatching:Long-pec, RNA in situ) PMID:30286071; (Hatching:Long-pec, RNA in situ) PMID:18369445; 2 more
- tfec (transcription factor EC): (Hatching:Pec-fin, RNA in situ) PMID:21932325; (Larval:Protruding-mouth, RNA in situ) PMID:30286071; 5 more
- alx4b (ALX homeobox 4b): (Larval:Days 21-29, RNA in situ) PMID:31140974
- csf1a (colony stimulating factor 1a (macrophage)): (Adult, RNA in situ) PMID:23737760; (Juvenile:Days 30-44, RT-PCR) PMID:23737760; 10 more
- gbx2 (gastrulation brain homeobox 2): (Hatching:Long-pec, RNA in situ) PMID:29787751
- icn (ictacalcin): (Hatching:Long-pec, RNA-seq) PMID:41650465
- crip2 (cysteine rich protein 2): (Larval:Days 21-29, RNA in situ) PMID:31140974
